positive regulation of mitotic cell cycle
Macaca mulatta, Gene Ontology annotations

Any process that activates or increases the rate or extent of progression through the mitotic cell cycle.

Identifier: GO:0045931
Synonyms: positive regulation of mitotic cell cycle progression; positive regulation of progression through mitotic cell cycle; up regulation of progression through mitotic cell cycle; up-regulation of progression through mitotic cell cycle; upregulation of progression through mitotic cell cycle
Parent terms: is a regulation of mitotic cell cycle; is a positive regulation of cell cycle
Regulates: positively regulates mitotic cell cycle
Child terms with annotated genes: positive regulation of mitotic cell cycle, embryonic (1); positive regulation of mitotic cell cycle phase transition (61); negative regulation of mitotic DNA damage checkpoint (1)
Aspect: biological process
Evidence codes: IBA biological aspect of ancestor; IEA electronic annotation; ISS sequence or structural similarity

Genes annotated directly (5):
- A0A5F8AGB5: involved in, IBA
- CCDC57 (coiled-coil domain containing 57): involved in, IBA
- MDM2 (MDM2 proto-oncogene): involved in, IEA; IBA
- MDM4 (MDM4 regulator of p53): involved in, IBA
- NKX3-1 (NK3 homeobox 1): involved in, IEA; ISS

Genes annotated directly: involved in, IEA (17):
- ASNS (asparagine synthetase (glutamine-hydrolyzing))
- CCNB1 (cyclin B1)
- CDC25B (cell division cycle 25B)
- EIF4E (eukaryotic translation initiation factor 4E)
- EIF4EBP1 (eukaryotic translation initiation factor 4E binding protein 1)
- FOXA1 (forkhead box A1)
- HSF1 (heat shock transcription factor 1)
- LGMN (legumain)
- MEIS2 (Meis homeobox 2)
- PKN2 (protein kinase N2)
- PRKCA (protein kinase C alpha)
- RPS6KB1 (ribosomal protein S6 kinase B1)
- SMOC2 (SPARC related modular calcium binding 2)
- SPHK1 (sphingosine kinase 1)
- TAL1 (TAL bHLH transcription factor 1, erythroid differentiation factor)
- USP2 (ubiquitin specific peptidase 2)
- USP22 (ubiquitin specific peptidase 22)

Further genes annotated to more specific terms (61):
- MBLAC1 (metallo-beta-lactamase domain containing 1)
- FGF10 (fibroblast growth factor 10)
- TIGAR (TP53 induced glycolysis regulatory phosphatase)
- SKA3 (spindle and kinetochore associated complex subunit 3)
- LSM11 (LSM11, U7 small nuclear RNA associated)
- CUL3 (cullin 3)
- RAD51C (RAD51 paralog C)
- PLK1 (polo like kinase 1)
- CDC23 (cell division cycle 23)
- RRM2 (ribonucleotide reductase regulatory subunit M2)
- AIF1 (allograft inflammatory factor 1)
- CCNE1 (cyclin E1)
- CCND1 (cyclin D1)
- PLCB1 (phospholipase C beta 1)
- CDC7 (cell division cycle 7)
- RPTOR (regulatory associated protein of MTOR complex 1)
- ADAM17 (ADAM metallopeptidase domain 17)
- ADAMTS1 (ADAM metallopeptidase with thrombospondin type 1 motif 1)
- DDX3X (DEAD-box helicase 3 X-linked)
- CDK1 (cyclin dependent kinase 1)
- RAD51B (RAD51 paralog B)
- CPSF3 (cleavage and polyadenylation specific factor 3)
- CDC25A (cell division cycle 25A)
- KMT2E (lysine methyltransferase 2E (inactive))
- DBF4B (DBF4 zinc finger B)
- MAD2L1BP (MAD2L1 binding protein)
- NSMCE2 (NSE2 (MMS21) homolog, SMC5-SMC6 complex SUMO ligase)
- SASS6 (SAS-6 centriolar assembly protein)
- PRAP1 (proline rich acidic protein 1)
- FBXO5 (F-box protein 5)
- SKA1 (spindle and kinetochore associated complex subunit 1)
- CDC20 (cell division cycle 20)
- EIF4G1 (eukaryotic translation initiation factor 4 gamma 1)
- MTBP (MDM2 binding protein)
- STOX1 (storkhead box 1)
- ANKRD17 (ankyrin repeat domain 17)
- CDK4 (cyclin dependent kinase 4)
- CPAP (centrosome assembly and centriole elongation protein)
- RRM1 (ribonucleotide reductase catalytic subunit M1)
- DTL (denticleless E3 ubiquitin protein ligase homolog)
- CCND3 (cyclin D3)
- RRM2B (ribonucleotide reductase regulatory TP53 inducible subunit M2B)
- STIL (STIL centriolar assembly protein)
- ANAPC11 (anaphase promoting complex subunit 11)
- RGCC (regulator of cell cycle)
- TFDP1 (transcription factor Dp-1)
- ANAPC7 (anaphase promoting complex subunit 7)
- LSM10 (LSM10, U7 small nuclear RNA associated)
- RB1 (RB transcriptional corepressor 1)
- ANAPC5 (anaphase promoting complex subunit 5)
- KLHL18 (kelch like family member 18)
- VPS4B (vacuolar protein sorting 4 homolog B)
- RAB11A (RAB11A, member RAS oncogene family)
- RCC2 (regulator of chromosome condensation 2)
- HES1 (hes family bHLH transcription factor 1)
- CCNE2 (cyclin E2)
- PPP1R10 (protein phosphatase 1 regulatory subunit 10)
- RDX (radixin)
- CDC16 (cell division cycle 16)
- CDC25C (cell division cycle 25C)
- CCND2 (cyclin D2)
